nicotinate-nucleotide adenylyltransferase activity
Gallus gallus, Gene Ontology annotations

Catalysis of the reaction: nicotinate beta-D-ribonucleotide + ATP + H+ = deamido-NAD+ + diphosphate.

Identifier: GO:0004515
Synonyms: ATP:nicotinate-nucleotide adenylyltransferase activity
Parent terms: is a adenylyltransferase activity
Aspect: molecular function
Evidence codes: IBA biological aspect of ancestor; IEA electronic annotation

Genes annotated directly (3):
- NMNAT1 (nicotinamide nucleotide adenylyltransferase 1): enables, IEA
- NMNAT2 (nicotinamide nucleotide adenylyltransferase 2): enables, IEA; IBA
- NMNAT3 (nicotinamide nucleotide adenylyltransferase 3): enables, IEA; IBA
